Set: PMC8683635-MGG3-9-e1749-s005.docx-0-NR3C1 NR3C1
Species: Homo sapiens
Database: Enrichr library Rummagene transcription factors
Study: PMC8683635
Set type: gene sets mined from supplementary tables of open-access papers
Resource: https://rummagene.com/

Genes (46):
ATP2B4, NHERF4, NR3C2, NR4A2, NUDT19, OCRL, PAK1, PDE7B, PDZK1, PDZK1P1, PFN3, PICK1, PIK3C2A, PIK3C2B, PIK3CA, PIK3CB, PKD1, PKD2, PKHD1, PLCG1, PPP1R16B, PPP1R1B, PPP3CA, PPP3CB, PPP3R1,
PPP3R2, PRKACA, PRKCA, PRKCB, PRKCD, PRKCE, PRKCG, PRKCZ, PRPS2, PTH1R, PTK2, PTK2B, PTPN11, PTPRE, RAD51, RAD51AP1, RAP1GAP, RAPGEF3, RDX, REG1A, REG1B
